Organism: Xenopus laevis
Source: Gene Ontology annotations
Aspect: biological process
Evidence codes: IEA electronic annotation; ISS sequence or structural similarity

Genes annotated directly: acts upstream of or within, ISS (13):
alkbh5.L, bag6.L, bag6.S, cibar1.L, cibar1.S, ddx4.L, hormad1.S, ift20.L, ift20.S, lgr4.S, mettl14.L, mybl1.L, tdrd7.L

Genes annotated directly: acts upstream of or within, IEA (16):
- mea1.S (male-enhanced antigen 1 S homeolog)
- xrn2.L (5'-3' exoribonuclease 2 L homeolog)
- tdrp.L (testis development related protein L homeolog)
- cdyl.S (chromodomain Y like S homeolog)
- spata6l.L
- mea1.L (male-enhanced antigen 1 L homeolog)
- katnal1.L (katanin p60 subunit A-like 1 L homeolog)
- tdrp.S (testis development related protein S homeolog)
- tdrd9.L (tudor domain containing 9 L homeolog)
- dmc1.L (DNA meiotic recombinase 1 L homeolog)
- cdyl.L (chromodomain Y like L homeolog)
- jag2.L (jagged 2 L homeolog)
- katnal1.S (katanin p60 subunit A-like 1 S homeolog)
- jag2.S (jagged 2 S homeolog)
- stk33.S (serine/threonine kinase 33 S homeolog)
- mov10l1.L (Mov10 like RNA helicase 1 L homeolog)

Further genes annotated to more specific terms (14):
- adad1.L (adenosine deaminase domain containing 1 L homeolog)
- cfap44.L (cilia and flagella associated protein 44 L homeolog)
- cftr.L (cystic fibrosis transmembrane conductance regulator L homeolog)
- dnah12.L (dynein, axonemal, heavy chain 12 L homeolog)
- dnali1.S (dynein axonemal light intermediate chain 1 S homeolog)
- fxr1.L (FMR1 autosomal homolog 1 L homeolog)
- fxr1.S (FMR1 autosomal homolog 1 S homeolog)
- nme5.L (NME/NM23 family member 5 L homeolog)
- pld6.S (phospholipase D family member 6 S homeolog)
- psme4.L (proteasome activator subunit 4 L homeolog)
- rnf8.L (ring finger protein 8, E3 ubiquitin protein ligase L homeolog)
- rnf8.S (ring finger protein 8, E3 ubiquitin protein ligase S homeolog)
- tdrd5.L (tudor domain containing 5 L homeolog)
- yif1b.L (Yip1 interacting factor homolog B, membrane trafficking protein L homeolog)

GO term: spermatogenesis
The developmental process by which male germ line stem cells self renew or give rise to successive cell types resulting in the development of a spermatozoa.
Identifier: GO:0007283
Synonyms: generation of spermatozoa
Parent terms: is a developmental process involved in reproduction; is a male gamete generation
Child terms with annotated genes: spermatid differentiation (14)
